Phenotype: resistance to chemicals: increased (ethylenediaminetetraacetic acid)
Species: Saccharomyces cerevisiae S288C
Database: Saccharomyces Genome Database phenotype annotations
Parent terms: is a resistance to chemicals: increased

Genes whose perturbation gives this phenotype (2):
- LHP1 (tRNA maturation protein LHP1): reduction of function, systematic mutation set PMID:34663920
- QDR2 (cation transporter): null, classical genetics PMID:23106982
